CA2 (Homo sapiens): relations recorded in curated interaction databases

CA2 interacts with ACOT1 (BioGRID) [PMID 31536960]; AGR2 (BioGRID) [PMID 30575818]; ANKZF1 (IntAct/HPRD) [PMID 16169070]; ARHGAP26 (IntAct/BioGRID) [PMID 32203420]; ARMC5 (BioGRID) [PMID 35687106]; ASS1 (BioGRID) [PMID 35831314]; ATF1 (BioGRID) [PMID 25192599]; BAG1 (BioGRID) [PMID 34428256]; BIRC3 (BioGRID) [PMID 30948266]; CA9 (BioGRID) [PMID 23181366]; CCNF (BioGRID) [PMID 36114006]; CKMT1A (BioGRID) [PMID 24981860]; CKMT1B (BioGRID) [PMID 24981860]; CSNK1E (BioGRID) [PMID 24981860]; CTTN (BioGRID) [PMID 24981860]; CUL1 (IntAct/BioGRID) [PMID 21145461]; CUL4A (IntAct/BioGRID) [PMID 21145461]; DEPDC1B (BioGRID) [PMID 32203420]; DISP3 (IntAct/HPRD) [PMID 16169070]; DYNLL1 (HPRD) [PMID 14760703]; ENO1 (BioGRID) [PMID 35831314]; EPB41 (BioGRID) [PMID 24981860]; EWSR1 (BioGRID) [PMID 24999758]; FUS (BioGRID) [PMID 25192599]; HINT1 (BioGRID) [PMID 35831314].
CA2 interacts with HMGCL (BioGRID) [PMID 35831314]; HSPD1 (BioGRID/HPRD) [PMID 9890926]; HUWE1 (BioGRID) [PMID 25147182]; JUN (IntAct) [PMID 25609649]; KDM4C (IntAct/BioGRID) [PMID 24981860]; LRRK2 (IntAct/BioGRID) [PMID 31046837]; MAPT (IntAct) [PMID 32812023]; MARCHF8 (BioGRID) [PMID 32614325]; NEK8 (IntAct/BioGRID) [PMID 32707033]; NINL (BioGRID) [PMID 26485645]; NONO (BioGRID/HPRD) [PMID 10821857]; NR2C2 (BioGRID) [PMID 30463901]; PCNA (IntAct/BioGRID) [PMID 20849852]; PINK1 (BioGRID) [PMID 31300519]; PIP4K2A (BioGRID) [PMID 24981860]; PRKN (BioGRID) [PMID 32929329, 35987950]; PRMT1 (BioGRID) [PMID 34728620]; RICTOR (BioGRID) [PMID 35973513]; RNF26 (BioGRID) [PMID 32614325]; RNF4 (BioGRID) [PMID 29180619]; RNF5 (BioGRID) [PMID 32614325]; RPS21 (BioGRID) [PMID 24981860]; RPTOR (BioGRID) [PMID 25940091]; SLC26A6 (BIND) [PMID 15990874]; SLC4A1 (BioGRID/HPRD) [PMID 9774471, 10820026, 11063570, 11606574].
CA2 interacts with SLC4A2 (HPRD) [PMID 10820026]; SLC4A3 (HPRD) [PMID 11606574]; SLC4A4 (HPRD) [PMID 12411514]; SLC4A8 (BioGRID/HPRD) [PMID 14736710]; SLC9A1 (BioGRID/HPRD) [PMID 12138085]; TBK1 (BioGRID) [PMID 37506885]; TKFC (BioGRID) [PMID 35831314]; TNIP1 (BioGRID) [PMID 36898370]; UBE2M (BioGRID) [PMID 28581483]; USP42 (IntAct/BioGRID) [PMID 19615732]; VAV3 (BioGRID) [PMID 32203420].